EBF3 (EBF transcription factor 3)
Homo sapiens, DoRothEA, low-confidence levels D and E

Confidence scale: A (highest, curated) to E (lowest, predicted from motifs or co-expression)

Confidence E, positive mode of regulation (389):
CHRDL1, CPED1, MFAP4, PALMD, PTCH2, KLHL33, GJA5, HMGCLL1, RAMP2, HSPA12B, MAP7D3, C1orf115, RAPGEF3, PTPRB, CNRIP1, TNNT3, EBF1, KLF2, FIGN, NRN1, ZFPM2, CEP170, CXCL14, SOX17, OLFML2A,
CILP, CAVIN2, KCNB1, ATP1B2, LHFPL6, PRIMA1, ARHGAP20, PCOLCE2, DIPK2B, TCF4, BOC, PRKAR2B, ZNF280D, GOLGA8S, TGFBR2, ZBTB46, FER, NMUR1, TACR1, CDC42BPA, FLI1, LARP6, OLFM1, PGM5, NGF,
THYN1, SOX13, CZIB, RUNX1T1, CYGB, MYL3, LYL1, PZP, MYOM1, CLIC5, MTSS1, VGLL3, KLHL23, ADH1B, DCN, GIPC3, RERGL, CD34, GUCY1A2, HEG1, STARD9, GPR146, NRROS, ECSCR, PDE2A,
AQP1, RNF125, JCAD, TIE1, BMX, TBX3, KDR, LGI4, DCLK1, SHANK3, TRERF1, SPTBN1, HLX, PRCD, ANGPTL7, SLIT3, PRPH, TMEM47, FOXC1, NUAK1, FBXL7, USHBP1, FGF7, TNS2, ADCY4,
ANO2, ADD2, HID1, KLF8, PLCXD3, STXBP6, PODN, ITM2A, RUNDC3B, CCDC178, LEPR, GNG2, LRRC8C, DOCK9, ADAMTS5, TMEM44, RASGRF2, EMX2, DIPK1B, ZNF423, TEK, BMP5, RGMA, CACHD1, EBF2,
ITGB1BP1, MYCT1, NFIA, FAM162B, PLS3, EPB41L2, FRY, ARHGAP29, APOL3, PLPPR4, DOCK11, RBM24, MMP28, PREX2, HIP1, ZNF521, PMP22, CLEC4F, EEPD1, ROBO4, NPY1R, ZNF366, TDRD10, MITF, PDGFRB,
ZEB2, GPM6B, AOX1, CCDC85A, MYRIP, HOXB7, FOXC2, ELMO1, DACH1, CNKSR2, VEGFC, LVRN, COL5A3, GLT8D2, RFTN2, CLEC14A, SCUBE2, CP, ZFHX4, CEP126, GAB3, HSPB2, CDKN1A, CADM3, HVCN1,
NEURL1B, GDF10, ABLIM3, RECK, ECM2, DPT, KBTBD11, VIT, FLRT2, SMTNL2, PRELP, PCDH19, CDCP1, NMNAT2, IGF2, EGFL7, WTIP, IFFO1, IL33, MATN3, ASAP1, CCM2L, SLITRK2, RIMKLB, THSD1,
C1QTNF7, ANKRD29, EHBP1, FIBIN, CYYR1, RXRG, NPY5R, ABCA8, LCA5, HEY2, COL25A1, OMD, MRGPRF, VWCE, FGD5, SVBP, SEMA3G, ANGPT1, NOSTRIN, SHE, MMRN2, TM6SF1, EHD2, KCNMB3, TNRC6C,
PLCL1, LMX1B, CPXM2, ABCA9, ZNF704, LDB2, FLT4, SLC35G2, KIF17, RGS6, ARHGEF6, NCALD, NT5E, NAALAD2, DNM3, TMC7, ANGPT4, AGMO, SNCG, SLC6A1, CLEC3B, NFIB, PNMA8B, TMEM273, TMEM255A,
EPHA3, PLCG2, MEOX2, ENTPD3, APOD, CNTFR, AVPR1A, BTNL9, TSPAN7, CYP4F12, ITIH5, DPY19L2, EMCN, FABP4, CLSTN2, CPNE2, GFRA1, KL, MEF2C, SASH1, RDX, JAM2, NOVA1, AFAP1L1, SLC17A7,
CPEB1, NAV3, ARHGEF25, PLXND1, SLC1A7, MGP, SACK1G, PDGFB, DNM1, LHX6, CEP68, F8, NOVA2, SHOX2, KCTD12, CCDC68, ABCA6, TBX18, GRIK3, FZD4, KLHL14, HEY1, CD300LG, GBP4, ERG,
SERPINF1, C6, DDR2, FAT4, AQP7, PEAR1, ADGRF5, IGFBP6, CABLES1, KITLG, LIFR, TAL1, CNTNAP3B, AGTR1, ABCA10, NOTCH4, CLDN11, MMP16, NR2F2, ECRG4, VIM, VWF, HDGF, ADAM33, ASPA,
NR1H3, SEPTIN4, CFI, TSKS, SDC4, SLCO1C1, CFD, SULT1C4, LRIG3, NR3C1, GNG11, DGKE, GRIP2, CCL14, CDO1, GIMAP1, INMT, TM4SF18, NPR2, HNMT, LYST, ITGB4, CARD8, GNAI1, CAV1,
GPR26, TSPAN18, PLSCR4, SCARA5, GDF6, HMCN2, ATP1A2, FRMD3, ARMC2, AVPR2, GIMAP5, FOXN2, FMO2, NTRK2, STUM, SYT15, GUCY1A1, FBLN2, CYSLTR1, PECAM1, C6orf141, FAM13C, ADAMTS10, MAP3K12, VSTM4,
PURG, ARHGAP31, MEOX1, KATNAL1, CDH5, KCNAB1, GAS1, TMOD2, VEGFD, TMEM150C, NPR1, NOX4, HRC, SCN9A
